# DNA topoisomerase type II (double strand cut, ATP-hydrolyzing) activity

Organism: Homo sapiens
Source: Gene Ontology annotations
Aspect: molecular function
Evidence codes: IBA biological aspect of ancestor; IDA direct assay; IEA electronic annotation; IMP mutant phenotype; NAS non-traceable author statement

Catalysis of a DNA topological transformation by transiently cleaving a pair of complementary DNA strands to form a gate through which a second double-stranded DNA segment is passed, after which the severed strands in the first DNA segment are rejoined, driven by ATP hydrolysis. The enzyme changes the linking number in multiples of 2.

Genes annotated directly (3):
- TOP2B (DNA topoisomerase II beta): enables, IDA PMID:10684600; IMP PMID:31409799; IMP PMID:32128574; IEA; 1 more
- TOP2A (DNA topoisomerase II alpha): enables, IMP PMID:12711669; IDA PMID:15491148; IDA PMID:16611985; IEA; 1 more
- SPO11 (SPO11 initiator of meiotic double strand breaks): enables, IEA

Complexes and other annotated entities (1):
- SPO11 meiotic recombination initiation complex: enables, NAS PMID:40181639

Identifier: GO:0003918
Synonyms: DNA topoisomerase type II activity
Parent terms: is a DNA topoisomerase activity; is a ATP-dependent activity, acting on DNA
